# CD3epsilon deficiency

Organism: Homo sapiens
Source: Rat Genome Database disease ontology annotations
Evidence codes: IAGP association of genotype and phenotype

A severe combined immunodeficiency that has material basis in autosomal recessive mutations in the gene coding for T-cell surface glycoprotein CD3epsilon chain precursors. Patients with CD3epsilon deficiency have a severe defect in the expression of the T-cell receptor CD3-complex.

Genes annotated directly (1):
- CD3E (CD3 epsilon subunit of T-cell receptor complex): IAGP from ClinVar PMID:25741868; IAGP from ClinVar PMID:28492532

Identifier: DOID:0060017
Parent terms: is a autosomal recessive disease; is a severe combined immunodeficiency
